GOCC_HISTONE_DEACETYLASE_COMPLEX
Homo sapiens, MSigDB 2026.2.Hs, GO cellular component

histone deacetylase complex

Exact source: GO:0000118

Members (90):
- HDAC5 (histone deacetylase 5)
- CHD4 (chromodomain helicase DNA binding protein 4)
- SAP18 (Sin3A associated protein 18)
- MIER2 (MIER family member 2)
- GATAD2A (GATA zinc finger domain containing 2A)
- MBD3L1 (methyl-CpG binding domain protein 3 like 1)
- TBL1Y (transducin beta like 1 Y-linked)
- TET1 (tet methylcytosine dioxygenase 1)
- HDAC2 (histone deacetylase 2)
- BRD8 (bromodomain containing 8)
- KAT5 (lysine acetyltransferase 5)
- MBD3L3 (methyl-CpG binding domain protein 3 like 3)
- MBD3 (methyl-CpG binding domain protein 3)
- EP400P1 (EP400 pseudogene 1)
- HDAC10 (histone deacetylase 10)
- HDAC1 (histone deacetylase 1)
- HDAC8 (histone deacetylase 8)
- MBD1 (methyl-CpG binding domain protein 1)
- CDK2AP1 (cyclin dependent kinase 2 associated protein 1)
- HDAC7 (histone deacetylase 7)
- MECOM (MDS1 and EVI1 complex locus)
- MIDEAS (mitotic deacetylase associated SANT domain protein)
- MTA2 (metastasis associated 1 family member 2)
- ZNHIT1 (zinc finger HIT-type containing 1)
- MTA3 (metastasis associated 1 family member 3)
- ARID4B (AT-rich interaction domain 4B)
- PHF21A (PHD finger protein 21A)
- ZNF217 (zinc finger protein 217)
- NRIP1 (nuclear receptor interacting protein 1)
- HDAC3 (histone deacetylase 3)
- KMT2E (lysine methyltransferase 2E (inactive))
- RBBP7 (RB binding protein 7, chromatin remodeling factor)
- CHD3 (chromodomain helicase DNA binding protein 3)
- SATB2 (SATB homeobox 2)
- MBD3L2 (methyl-CpG binding domain protein 3 like 2)
- HDAC11 (histone deacetylase 11)
- ING1 (inhibitor of growth family member 1)
- RBBP4 (RB binding protein 4, chromatin remodeling factor)
- TBL1XR1 (TBL1X/Y related 1)
- RUVBL1 (RuvB like AAA ATPase 1)
- MBD2 (methyl-CpG binding domain protein 2)
- CSNK2A1 (casein kinase 2 alpha 1)
- SIN3A (SIN3 transcription regulator family member A)
- PHF12 (PHD finger protein 12)
- HINT1 (histidine triad nucleotide binding protein 1)
- GATAD2B (GATA zinc finger domain containing 2B)
- CDK2AP2 (cyclin dependent kinase 2 associated protein 2)
- SINHCAF (SIN3-HDAC complex associated factor)
- SAP30L (SAP30 like)
- VPS72 (vacuolar protein sorting 72 homolog)
- BRMS1L (BRMS1 like transcriptional repressor)
- TRERF1 (transcriptional regulating factor 1)
- TBL1X (transducin beta like 1 X-linked)
- OGT (O-linked N-acetylglucosamine (GlcNAc) transferase)
- CHD5 (chromodomain helicase DNA binding protein 5)
- ING2 (inhibitor of growth family member 2)
- TRRAP (transformation/transcription domain associated protein)
- RERE (arginine-glutamic acid dipeptide repeats)
- NCOR1 (nuclear receptor corepressor 1)
- ZNF541 (zinc finger protein 541)
- EP400 (E1A binding protein p400)
- CBX5 (chromobox 5)
- TAF6L (TATA-box binding protein associated factor 6 like)
- RUVBL2 (RuvB like AAA ATPase 2)
- MBD3L4 (methyl-CpG binding domain protein 3 like 4)
- CFDP1 (chromatin remodeling protein CFDP1)
- DMAP1 (DNA methyltransferase 1 associated protein 1)
- ACTR6 (actin related protein 6)
- HDAC6 (histone deacetylase 6)
- SAP30 (Sin3A associated protein 30)
- SAP130 (Sin3A associated protein 130)
- MTA1 (metastasis associated 1)
- SETD5 (SET domain containing 5)
- BRMS1 (BRMS1 transcriptional repressor and anoikis regulator)
- HDAC4 (histone deacetylase 4)
- RCOR3 (REST corepressor 3)
- MBD3L2B (methyl-CpG binding domain protein 3 like 2B)
- ANP32E (acidic nuclear phosphoprotein 32 family member E)
- ARID4A (AT-rich interaction domain 4A)
- MIER1 (MIER1 transcriptional regulator)
- RCOR1 (REST corepressor 1)
- SIN3B (SIN3 transcription regulator family member B)
- RCOR2 (REST corepressor 2)
- MBD3L5 (methyl-CpG binding domain protein 3 like 5)
- SRCAP (Snf2 related CREBBP activator protein)
- HDAC9 (histone deacetylase 9)
- SUDS3 (SIN3A corepressor complex component SDS3)
- MORF4L1 (mortality factor 4 like 1)
- ING3 (inhibitor of growth family member 3)
- DNTTIP1 (deoxynucleotidyltransferase terminal interacting protein 1)
